DNA Replication-Dependent Chromatin Assembly (GO:0006335)
Homo sapiens, Enrichr library GO Biological Process 2026

Set type: genes annotated to a Gene Ontology biological process
Resource: http://www.geneontology.org/

Genes (9):
- NASP (nuclear autoantigenic sperm protein)
- CHAF1B (chromatin assembly factor 1 subunit B)
- HAT1 (histone acetyltransferase 1)
- RBBP4 (RB binding protein 4, chromatin remodeling factor)
- CABIN1 (calcineurin binding protein 1)
- UBN1 (ubinuclein 1)
- ASF1B (anti-silencing function 1B histone chaperone)
- CHAF1A (chromatin assembly factor 1 subunit A)
- ASF1A (anti-silencing function 1A histone chaperone)
